# aminoacyl-tRNA deacylase activity

Organism: Homo sapiens
Source: Gene Ontology annotations
Aspect: molecular function
Evidence codes: IBA biological aspect of ancestor; IDA direct assay; IEA electronic annotation

The hydrolysis of an incorrectly aminoacylated tRNA.

Genes annotated directly (4):
- TARS2 (threonyl-tRNA synthetase 2, mitochondrial): enables, IDA PMID:26811336
- AARS1 (alanyl-tRNA synthetase 1): enables, IDA PMID:28493438; IBA; IEA
- AARS2 (alanyl-tRNA synthetase 2, mitochondrial): enables, IBA
- LARS1 (leucyl-tRNA synthetase 1): enables, IDA PMID:25051973; IEA

Genes annotated directly: enables, IEA (9):
AARSD1, LARS2, IARS2, VARS2, VARS1, IARS1, DTD1, DTD2, PRORSD1P

Identifier: GO:0002161
Synonyms: aminoacyl-tRNA editing activity
Parent terms: is a carboxylic ester hydrolase activity; is a catalytic activity, acting on a tRNA; is a deacylase activity
Child terms with annotated genes: Ser-tRNA(Ala) deacylase activity (2); D-aminoacyl-tRNA deacylase activity (2); Gly-tRNA(Ala) deacylase activity (2); Ala-tRNA(Thr) deacylase activity (1)
